GO term: nucleolus organization
Species: Sus scrofa
Database: Gene Ontology annotations
Description: A process that is carried out at the cellular level which results in the assembly, arrangement of constituent parts, or disassembly of the nucleolus.
Identifier: GO:0007000
Synonyms: nucleolus organisation
Parent terms: is a nucleus organization
Child terms with annotated genes: nucleolar chromatin organization (5)
Aspect: biological process
Evidence codes: IBA biological aspect of ancestor; IEA electronic annotation

Genes annotated directly (2):
- USP36 (ubiquitin specific peptidase 36): involved in, IEA
- ACTR6 (actin related protein 6): involved in, IBA; IEA

Further genes annotated to more specific terms (5):
BEND3, DDX11, SIRT2, RRP8, SMARCA5
